microRNA set: peroxisome proliferator activated receptor binding
Species: Mus musculus
Database: miEAA, miRPathDB GO Molecular function mature

microRNAs (12):
mmu-let-7a-5p mmu-miR-135a-5p mmu-miR-135b-5p mmu-miR-23a-3p mmu-miR-23b-3p mmu-miR-34c-5p mmu-miR-449a-5p mmu-miR-449b mmu-miR-449c-5p mmu-miR-511-5p mmu-miR-532-5p mmu-miR-582-5p
